microRNA set: lipoprotein particle receptor binding (GO:0070325)
Species: Mus musculus
Database: miEAA, GO Annotations indirect mature

microRNAs (1):
- mmu-miR-200c-3p
